Organism: Rattus norvegicus
Source: Rat Genome Database disease ontology annotations
Evidence codes: ISO sequence orthology

Genes annotated directly (1):
- Zic1 (Zic family zinc finger 1): ISO from OMIM; ISO from ClinVar PMID:25741868

Disease: craniosynostosis 6
A craniosynostosis that has material basis in heterozygous mutation in the ZIC1 gene on chromosome 3q24.
Identifier: DOID:0061008
Synonyms: CRS6
Parent terms: is a autosomal dominant disease; is a craniosynostosis
